GO term: centriole assembly
Species: Xenopus tropicalis
Database: Gene Ontology annotations
Description: A cellular process that results in the assembly of one or more centrioles.
Identifier: GO:0098534
Parent terms: is a microtubule organizing center organization; is a membraneless organelle assembly
Child terms with annotated genes: centriole replication (21); de novo centriole assembly (3)
Aspect: biological process
Evidence codes: IEA electronic annotation; ISS sequence or structural similarity

Genes annotated directly (3):
- batf2 (basic leucine zipper ATF-like transcription factor 2): acts upstream of or within, IEA
- mcidas (multiciliate differentiation and DNA synthesis associated cell cycle protein): acts upstream of or within, ISS
- rbm14 (RNA binding motif protein 14): acts upstream of or within, IEA

Further genes annotated to more specific terms (21):
c2cd3, ccdc57, ccp110, cdk5rap2, cep152, cep44, cep63, cetn2, cetn4, cntrob, cpap, deup1, KIAA0753, plk4, poc1b, rttn, sass6, sass6l, tcp10l2, wdr62, wdr90
